Gene list: 16969345-Table2Benign
Species: Homo sapiens
Database: Harmonizome dataset GeneSigDB Published Gene Signatures
Study: PMID:16969345
Link: http://genesigdb.org/genesigdb/signaturedetail.jsp?signatureId=16969345-Table2Benign
Set type: PubMedID
Association: gene-PubMedID associations by PubMedID of publication reporting gene signature
Measurement: association by data aggregation

Genes (20):
ALDH1A1, CCN2, CCNT1, COL1A2, COL6A1, COL6A3, ERCC5, GATM, IGFBP5, LHFPL6, LRP6, MAOB, MAPK1, MATN2, PBX3, SFRP1, SOX10, SPARC, SPARCL1, TPM2
